Kinase: TTK (TTK protein kinase)
Organism: Homo sapiens
Source: KEA3, HIPPIE library
Content: binding partners from HIPPIE

Interacting proteins (80):
APLNR, APP, AURKB, CDC16, CDC20, CDC27, CDCA8, CDH1, CDK2, CEP120, CEP128, CEP135, CEP152, CEP162, CEP44, CEP63, CEP89, CHRM4, CNTRL, CNTROB, CPAP, DCTN1, EGLN3, ERI3, ESPL1,
ESR1, ESR2, FAM174A, FZR1, GEMIN5, GRPR, HDLBP, HERC5, HSP90AA1, IBTK, IL13RA2, KIF2A, KNL1, LAMP2, LPAR4, LRRK2, MAPK6, MAS1, NAA50, NDC80, NIN, NINL, NPY2R, NTRK1, NUF2,
NXF1, ODF2, PCM1, PLK4, PLPPR1, POC1A, POLR2A, RAD52, RIPK4, RPGRIP1L, RRP1B, SHMT2, SINHCAF, SLC18A1, SLC2A12, SLC39A9, SNW1, SPC24, SPC25, SSX2IP, TACC2, TOMM20, TP53, TTK, TUBB1,
UBE4B, USP16, USP9X, UTRN, WDR5
